negative regulation of epithelial cell differentiation (GO:0030857)
Mus musculus, miEAA, GO Annotations indirect mature

microRNAs (81):
mmu-let-7b-5p, mmu-miR-1192, mmu-miR-122-5p, mmu-miR-124-3p, mmu-miR-124-5p, mmu-miR-125a-5p, mmu-miR-125b-5p, mmu-miR-126a-5p, mmu-miR-129-5p, mmu-miR-137-3p, mmu-miR-141-3p, mmu-miR-142a-5p, mmu-miR-143-3p, mmu-miR-145a-5p, mmu-miR-146a-5p, mmu-miR-153-3p, mmu-miR-155-5p, mmu-miR-15a-5p, mmu-miR-16-5p, mmu-miR-17-5p, mmu-miR-185-5p, mmu-miR-1897-5p, mmu-miR-1929-5p, mmu-miR-1943-5p, mmu-miR-1958,
mmu-miR-195a-5p, mmu-miR-19b-3p, mmu-miR-200a-3p, mmu-miR-200b-3p, mmu-miR-200c-3p, mmu-miR-202-3p, mmu-miR-202-5p, mmu-miR-203-3p, mmu-miR-208a-3p, mmu-miR-208b-3p, mmu-miR-20a-5p, mmu-miR-223-3p, mmu-miR-26a-5p, mmu-miR-297a-5p, mmu-miR-301b-3p, mmu-miR-302a-3p, mmu-miR-3062-5p, mmu-miR-31-5p, mmu-miR-324-3p, mmu-miR-324-5p, mmu-miR-326-3p, mmu-miR-329-3p, mmu-miR-335-3p, mmu-miR-340-5p, mmu-miR-343,
mmu-miR-3473a, mmu-miR-3473c, mmu-miR-34a-3p, mmu-miR-34a-5p, mmu-miR-362-3p, mmu-miR-363-3p, mmu-miR-375-3p, mmu-miR-429-3p, mmu-miR-449a-5p, mmu-miR-466d-5p, mmu-miR-466h-5p, mmu-miR-466i-5p, mmu-miR-466j, mmu-miR-466k, mmu-miR-466l-5p, mmu-miR-466m-5p, mmu-miR-466n-5p, mmu-miR-495-3p, mmu-miR-499-5p, mmu-miR-539-5p, mmu-miR-669a-3-3p, mmu-miR-669a-3p, mmu-miR-669m-5p, mmu-miR-669o-3p, mmu-miR-692,
mmu-miR-712-5p, mmu-miR-741-3p, mmu-miR-758-3p, mmu-miR-7b-5p, mmu-miR-882, mmu-miR-92a-3p
